# endodermal sinus tumor

Organism: Rattus norvegicus
Source: Alliance of Genome Resources disease annotations
Evidence codes: IEA electronic annotation

A germ cell cancer that has material basis in cells that line the yolk sac of the embryo.

Associated genes (5):
- Afp (alpha-fetoprotein): marker via orthology, IEA based on AFP (Hsa)
- Ctnnb1 (catenin beta 1): marker via orthology, IEA based on CTNNB1 (Hsa)
- Fgf8 (fibroblast growth factor 8): marker via orthology, IEA based on FGF8 (Hsa)
- Sall4 (spalt-like transcription factor 4): marker via orthology, IEA based on SALL4 (Hsa)
- Wnt2b (Wnt family member 2B): marker via orthology, IEA based on WNT2B (Hsa)

Identifier: DOID:1911
Synonyms: endodermal sinus tumors; endodermal sinus tumour; hepatoid yolk sac tumour; infantile embryonal carcinoma; yolk sac neoplasm; yolk sac tumor
Parent terms: is a mixed cell type cancer; is a germ cell cancer; is a germ cell and embryonal cancer; is a Mesonephroma
